Organism: Homo sapiens
Source: MSigDB 2026.2.Hs, GO biological process

Members (56):
- ABCA2 (ATP binding cassette subfamily A member 2)
- ABCA7 (ATP binding cassette subfamily A member 7)
- ACER2 (alkaline ceramidase 2)
- ACOT8 (acyl-CoA thioesterase 8)
- ADAM10 (ADAM metallopeptidase domain 10)
- AGO2 (argonaute RISC catalytic component 2)
- APCS (amyloid P component, serum)
- BACE2 (beta-secretase 2)
- CCDC134 (coiled-coil domain containing 134)
- CCL19 (C-C motif chemokine ligand 19)
- CCL21 (C-C motif chemokine ligand 21)
- CHP1 (calcineurin like EF-hand protein 1)
- CST3 (cystatin C)
- CTNNB1 (catenin beta 1)
- FAM20B (FAM20B glycosaminoglycan xylosylkinase)
- GATA1 (GATA binding protein 1)
- GDPD5 (glycerophosphodiester phosphodiesterase domain containing 5)
- HBEGF (heparin binding EGF like growth factor)
- IGF1 (insulin like growth factor 1)
- IL33 (interleukin 33)
- ITM2A (integral membrane protein 2A)
- ITM2B (integral membrane protein 2B)
- ITM2C (integral membrane protein 2C)
- JAK3 (Janus kinase 3)
- MESD (mesoderm development LRP chaperone)
- MEST (mesoderm specific transcript)
- MGAT4D (MGAT4 family member D)
- MIR101-1 (microRNA 101-1)
- MIR106A (microRNA 106a)
- MIR144 (microRNA 144)
- MIR147A (microRNA 147a)
- MIR153-1 (microRNA 153-1)
- MIR17 (microRNA 17)
- MIR181B1 (microRNA 181b-1)
- MIR20A (microRNA 20a)
- MIR298 (microRNA 298)
- MIR31 (microRNA 31)
- MIR323A (microRNA 323a)
- MIR455 (microRNA 455)
- MIR520C (microRNA 520c)
- MIR644A (microRNA 644a)
- NECAB1 (N-terminal EF-hand calcium binding protein 1)
- NECAB2 (N-terminal EF-hand calcium binding protein 2)
- NECAB3 (N-terminal EF-hand calcium binding protein 3)
- PLCB1 (phospholipase C beta 1)
- PTX3 (pentraxin 3)
- PXYLP1 (2-phosphoxylose phosphatase 1)
- RAB1A (RAB1A, member RAS oncogene family)
- RAB1B (RAB1B, member RAS oncogene family)
- RAB1C (RAB1C, member RAS oncogene family (pseudogene))
- RAMP1 (receptor activity modifying protein 1)
- RECK (reversion inducing cysteine rich protein with kazal motifs)
- SLC2A10 (solute carrier family 2 member 10)
- SOAT1 (sterol O-acyltransferase 1)
- TCF7L2 (transcription factor 7 like 2)
- TM9SF2 (transmembrane 9 superfamily member 2)

Gene list: GOBP_REGULATION_OF_GLYCOPROTEIN_METABOLIC_PROCESS
regulation of glycoprotein metabolic process
Exact source: GO:1903018
